# synaptic vesicle endocytosis

Organism: Homo sapiens
Source: Harmonizome dataset SynGO Synaptic Gene Annotations
Set type: biological term
Association: gene-biological terms associations from curated gene annotations
Measurement: association by literature curation

An endocytosis process that results in the invagination of the axonal plasma membrane to create a membrane-bounded vesicle. This process takes up excess membrane that would otherwise accumulate at the presynaptic terminal due to fusion of vesicle membranes during neurotransmitter release. The vesicles created may subsequently be used for neurotransmitter storage and release. (Gene Ontology, GO_0048488)

Genes (43):
AMPH, AP1G1, AP2A1, AP2A2, AP2B1, AP2M1, AP2S1, AP3B2, AP3M2, ARF6, ATP8A1, BIN1, BTBD8, CANX, CAPN2, CLTA, CLTB, CLTC, CTBP1, DIAPH1, DNM1, DNM1L, DNM2, DNM3, EHD1,
EPN1, EPS15, EPS15L1, FCHO2, ITSN1, PACSIN1, PICALM, PIK3C3, RAB27B, RAB5A, SCRIB, SGIP1, SH3GL2, SNAP91, SNCA, SNCB, STON2, SYNJ2
